TG(20:5(5Z,8Z,11Z,14Z,17Z)/18:3(6Z,9Z,12Z)/22:5(7Z,10Z,13Z,16Z,19Z))
Homo sapiens, Harmonizome dataset HMDB Metabolites of Enzymes

Link: http://www.hmdb.ca/metabolites/HMDB55750
Set type: metabolite
Association: protein-metabolite associations by manual literature curation
Measurement: association by literature curation

Genes (34):
APOA1, APOA4, APOA5, APOB, APOC3, APOE, CD36, CEL, CES1, CETP, CPT1A, CPT1B, CPT2, DGAT1, DGAT2, LIPA, LIPC, LIPE, LIPF, LIPG, LPL, MGLL, MOGAT1, MOGAT2, MOGAT3,
MTTP, P4HB, PLB1, PNLIP, PNLIPRP1, PNLIPRP2, PNPLA3, PNPLA4, SLC27A1
